Disease: endometrial hyperplasia
Species: Mus musculus
Database: Alliance of Genome Resources disease annotations
Description: An uterine benign neoplasm that is characterized by excessive proliferation of the cells of the endometrium.
Identifier: DOID:0080365
Synonyms: endometrial hyperplasias
Parent terms: is a uterine benign neoplasm; is a endometrial disease
Evidence codes: IEA electronic annotation

Associated genes (11):
- Skp2 (S-phase kinase-associated protein 2): marker via orthology, IEA based on SKP2 (Hsa)
- Ptk2 (PTK2 protein tyrosine kinase 2): marker via orthology, IEA based on PTK2 (Hsa)
- Cdc25c (cell division cycle 25C): marker via orthology, IEA based on CDC25C (Hsa)
- Kras (Kras proto-oncogene, GTPase): implicated via orthology, IEA based on KRAS (Hsa)
- Birc5 (baculoviral IAP repeat-containing 5): marker via orthology, IEA based on BIRC5 (Hsa)
- Ca9 (carbonic anhydrase 9): marker via orthology, IEA based on CA9 (Hsa)
- Cdc25b (cell division cycle 25B): marker via orthology, IEA based on CDC25B (Hsa)
- Tff1 (trefoil factor 1): marker via orthology, IEA based on TFF1 (Hsa)
- Jup (junction plakoglobin): marker via orthology, IEA based on JUP (Hsa)
- H19 (H19, imprinted maternally expressed transcript): marker via orthology, IEA based on H19 (Hsa)
- Mmp7 (matrix metallopeptidase 7): marker via orthology, IEA based on MMP7 (Hsa)
